microRNA set: nucleotide biosynthetic process (GO:0009165)
Species: Homo sapiens
Database: miEAA, GO Annotations indirect mature

microRNAs (113):
hsa-miR-450a-2-3p, hsa-miR-1275, hsa-miR-214-5p, hsa-miR-147a, hsa-miR-6506-5p, hsa-miR-7846-3p, hsa-miR-6852-5p, hsa-miR-1976, hsa-miR-8485, hsa-miR-124-3p, hsa-miR-6805-5p, hsa-miR-5697, hsa-miR-7109-5p, hsa-miR-6794-5p, hsa-miR-4466, hsa-miR-592, hsa-miR-6751-5p, hsa-miR-186-5p, hsa-miR-4493, hsa-miR-223-3p, hsa-miR-16-5p, hsa-miR-5010-3p, hsa-miR-1296-5p, hsa-miR-1255a, hsa-miR-562,
hsa-miR-6795-5p, hsa-miR-6732-5p, hsa-miR-4772-3p, hsa-miR-328-5p, hsa-miR-7110-5p, hsa-miR-6086, hsa-miR-6814-5p, hsa-miR-4689, hsa-miR-4533, hsa-miR-6514-3p, hsa-miR-4683, hsa-miR-6752-5p, hsa-miR-7155-5p, hsa-miR-6776-5p, hsa-miR-4735-5p, hsa-miR-7977, hsa-miR-5089-5p, hsa-miR-6717-5p, hsa-miR-8072, hsa-miR-6765-3p, hsa-miR-675-5p, hsa-miR-6778-3p, hsa-miR-1255b-5p, hsa-miR-6499-3p, hsa-miR-9-5p,
hsa-miR-574-5p, hsa-miR-3915, hsa-miR-7851-3p, hsa-miR-4664-5p, hsa-miR-597-5p, hsa-miR-1227-3p, hsa-miR-101-5p, hsa-miR-5572, hsa-miR-4722-3p, hsa-miR-6516-5p, hsa-miR-3202, hsa-miR-4797-5p, hsa-miR-6858-5p, hsa-miR-6887-5p, hsa-miR-4455, hsa-miR-615-3p, hsa-miR-196a-5p, hsa-miR-615-5p, hsa-miR-34a-5p, hsa-miR-25-5p, hsa-miR-7704, hsa-miR-342-5p, hsa-miR-122-5p, hsa-miR-377-5p, hsa-miR-4716-3p,
hsa-miR-542-3p, hsa-miR-6747-3p, hsa-miR-1304-5p, hsa-miR-1-3p, hsa-miR-6847-3p, hsa-miR-1247-3p, hsa-miR-6811-3p, hsa-miR-150-5p, hsa-miR-6835-5p, hsa-miR-4665-5p, hsa-miR-5089-3p, hsa-miR-4715-3p, hsa-miR-383-3p, hsa-miR-6803-5p, hsa-miR-6716-5p, hsa-miR-6079, hsa-miR-619-5p, hsa-miR-658, hsa-miR-6818-5p, hsa-miR-6885-5p, hsa-miR-6867-5p, hsa-miR-6740-5p, hsa-miR-4278, hsa-miR-6727-3p, hsa-miR-4328,
hsa-miR-4279, hsa-miR-4697-3p, hsa-miR-4504, hsa-miR-1224-5p, hsa-miR-6744-5p, hsa-miR-133a-3p, hsa-miR-4260, hsa-miR-4775, hsa-miR-6741-5p, hsa-miR-590-3p, hsa-miR-6842-5p, hsa-miR-3960, hsa-miR-455-3p
